CURI complex
Bos taurus, Gene Ontology annotations

A protein complex that is involved in the transcription of ribosomal genes. In Saccharomyces this complex consists of Ckb2p, Utp22p, Rrp7p and Ifh1p.

Identifier: GO:0032545
Parent terms: is a nuclear protein-containing complex
Aspect: cellular component
Evidence codes: IBA biological aspect of ancestor

Genes annotated directly (1):
- RRP7 (ribosomal RNA processing 7 homolog): part of, IBA
